# abnormal renal filtration

Organism: Mus musculus
Source: Mouse Genome Informatics, Mammalian Phenotype annotations of single-gene genotypes

any anomaly in the renal system process in which fluid circulating through the body is filtered through a barrier system

Genes whose perturbation gives this phenotype (1):
- Scube3 (signal peptide, CUB domain, EGF-like 3): Scube3<m1Mhda>/Scube3<m1Mhda> PMID:27815347

Further genes annotated to more specific terms (52):
Vav3, Adm, Slc5a2, Braf, Ptpro, Slc23a1, Lgmn, Sgk1, Ren1, Agt, Vegfa, Crim1, Agxt, Fxyd4, Clcnkb, Kcnk5, Tnfaip2, Adcy6, Lepr, Aprt, Ermp1, Grm1, Myo1e, Col4a3, Pik3c2a,
Col4a4, Hp, Parp1, Guca2b, Slc14a1, Vav2, Abcg2, Asl, Kcnj1, Ins2, Cybb, Arhgdia, Slc4a1, Lin7c, Ptgs1, Lamb2, Ptgs2, Hnf1a, Kcnmb1, Slc12a1, Clec2h, Mas1, Adcy3, Gata5, Slc4a5,
Umod, Magi2

Identifier: MP:0013285
Parent terms: is a abnormal kidney physiology
Child terms with annotated genes: abnormal renal filtration rate (27); abnormal renal glomerular filtration (29)
